Organism: Mus musculus
Source: DIANA-TarBase v9

Targets supported by HITS-CLIP (117):
Abcc1 Acadm Acvr2a Alcam Arhgap21 Arhgap42 Arid1a Asph Aste1 Atf3 Atf7 Atg3 Atp1a2 Birc6 Brms1l Casz1 Ccny Chm Cln8 Cpeb2 Crebbp Csf2rb2 Cttnbp2nl Dcun1d5 Dgkd
Dgkq Dmpk Dock11 Dot1l Dsp Dst Eif4e2 Epc1 Erc1 Fam193a Fas Fem1b Fkbp15 Fnbp1 Foxj3 Foxp1 Fsd1l Fyttd1 Garre1 Gm49368 Hipk2 Hsdl2 Id2 Igf1 Ikzf3
Impdh1 Ints5 Ireb2 Kcnk13 Kcnk3 Kdr Klhl31 Ldlrap1 Lpp Lrrc8a Lrrc8c Luzp1 Lyst Marchf6 Mccc2 Mios Mms22l Mob1b Morc2a Mrps5 Mtpap Myct1 Myh7 Myo5a Myo7a
N4bp2l2 Nsd3 Osgin2 Papolg Pfkp Plcl2 Plek Plk3 Ppfia1 Ppm1a Ppp2r2a Prdm2 Pskh1 Psme4 Rabgef1 Ralgps2 Ric1 Rnf13 Scamp1 Slc15a3 Spen Ssh2 St3gal3 Stap1 Stard7
Strip2 Swap70 Tasor Tjp2 Tnrc6a Tnrc6b Trib1 Tulp4 Ubr4 Uggt1 Vezf1 Vmac Vps13b Wapl Zeb2 Zmym4 Znfx1

Targets supported by HITS-CLIP, qCLASH (2):
- Cmpk1 (cytidine/uridine monophosphate kinase 1)
- Med1 (mediator complex subunit 1)

Targets supported by HITS-CLIP, qCLASH, sRNA-Seq (3):
Dek, Pfkl, Trim35

Targets supported by HITS-CLIP, sRNA-Seq (39):
- Bltp2 (bridge-like lipid transfer protein family member 2)
- Psen1 (presenilin 1)
- Lmf2 (lipase maturation factor 2)
- Azin1 (antizyme inhibitor 1)
- Hnrnpdl (heterogeneous nuclear ribonucleoprotein D-like)
- Trpm7 (transient receptor potential cation channel, subfamily M, member 7)
- Hif1a (hypoxia inducible factor 1, alpha subunit)
- Nfkb1 (nuclear factor of kappa light polypeptide gene enhancer in B cells 1, p105)
- Supt6 (SPT6, histone chaperone and transcription elongation factor)
- Cox8a (cytochrome c oxidase subunit 8A)
- Rad21 (RAD21 cohesin complex component)
- Hdlbp (high density lipoprotein (HDL) binding protein)
- Slc2a1 (solute carrier family 2 (facilitated glucose transporter), member 1)
- Igf2r (insulin-like growth factor 2 receptor)
- Flnc (filamin C, gamma)
- Dnajc13 (DnaJ heat shock protein family (Hsp40) member C13)
- Sp1 (trans-acting transcription factor 1)
- Srsf11 (serine and arginine-rich splicing factor 11)
- Usb1 (U6 snRNA biogenesis 1)
- Aff4 (AF4/FMR2 family, member 4)
- Nckap1 (NCK-associated protein 1)
- Tln1 (talin 1)
- Eif2b5 (eukaryotic translation initiation factor 2B, subunit 5 epsilon)
- Cd44 (CD44 antigen)
- Cyb5b (cytochrome b5 type B)
- Srrm2 (serine/arginine repetitive matrix 2)
- Tor3a (torsin family 3, member A)
- Pkm (pyruvate kinase, muscle)
- Midn (midnolin)
- Rae1 (ribonucleic acid export 1)
- mt-Co1 (cytochrome c oxidase I, mitochondrial)
- Tbrg1 (transforming growth factor beta regulated gene 1)
- Rap1gds1 (RAP1, GTP-GDP dissociation stimulator 1)
- Vps35 (VPS35 retromer complex component)
- Nop2 (NOP2 nucleolar protein)
- Rnf213 (ring finger protein 213)
- Son (Son DNA binding protein)
- Psip1 (PC4 and SFRS1 interacting protein 1)
- Matr3 (matrin 3)

Targets supported by qCLASH (54):
Lmbr1l, Smg1, Ppp1r12c, mt-Nd6, Depdc5, Fus, Mtmr9, Snrnp200, Psg23, Rpl37, Nip7, Eif4a3, Bax, Hspd1, Pim1, Srek1, Eif3c, Tomm70a, Ddx6, Tmem38b, Atl3, Gigyf1, Ubxn1, Ankrd17, Rnf7,
Depdc1a, Crnkl1, Cct3, Slc35f2, Ptma, Dmxl1, Rpl18a, Setd1b, Serinc3, Mtpn, Atp6v1d, Sez6l, Parp1, Gapdh, Ppp1r12a, Rbm26, Parp3, Grk1, Xpo6, Pgd, Anapc1, Or5w19, Col7a1, Tpt1, Sfxn5,
Vars1, Baz1b, Mlh3, Amfr

microRNA: mmu-miR-425-5p
